# GOMF_PHOSPHOTRANSFERASE_ACTIVITY_NITROGENOUS_GROUP_AS_ACCEPTOR

Organism: Homo sapiens
Source: MSigDB 2026.2.Hs, GO molecular function

phosphotransferase activity, nitrogenous group as acceptor

Members (8):
- CKB (creatine kinase B)
- CKM (creatine kinase, M-type)
- CKMT1A (creatine kinase, mitochondrial 1A)
- CKMT1B (creatine kinase, mitochondrial 1B)
- CKMT2 (creatine kinase, mitochondrial 2)
- MAP4K4 (mitogen-activated protein kinase kinase kinase kinase 4)
- NME1 (NME/NM23 nucleoside diphosphate kinase 1)
- NME2 (NME/NM23 nucleoside diphosphate kinase 2)

Exact source: GO:0016775
